Organism: Homo sapiens
Source: Harmonizome dataset Pathway Commons Protein-Protein Interactions
Set type: interacting protein
Association: protein-protein associations from low-throughput or high-throughput protein-protein interaction data
Measurement: association by data aggregation

Genes (2373):
A2M AAK1 AAMP AARS1 AARS2 AASS ABCB7 ABCD3 ABCE1 ABCF1 ABHD12 ABL2 ABLIM1 ABLIM3 ACACA ACAD9 ACADM ACADVL ACAT1 ACLY ACO2 ACOT13 ACOT8 ACOT9 ACOX1
ACOX3 ACP1 ACSL1 ACSL3 ACSL4 ACSL5 ACTA1 ACTA2 ACTB ACTBL2 ACTC1 ACTG1 ACTG2 ACTL6A ACTN1 ACTN2 ACTN3 ACTN4 ACTR1B ACTR2 ACTR3 ACVR1 ACVR1B ACVR2B ADAM28
ADAMTSL4 ADCK1 ADK ADRB2 ADRM1 AFDN AFF4 AFG3L2 AGFG1 AGK AGL AGO1 AGO2 AGO3 AGPS AGRN AHCY AHNAK AHSA1 AIFM1 AIMP1 AIMP2 AKAP1 AKAP8 AKAP8L
AKR1C1 AKR7A2 ALB ALDH18A1 ALDH1B1 ALDH1L2 ALDH2 ALDH3A2 ALDH8A1 ALDH9A1 ALDOA ALDOC ALG1 ALPK3 ALPP ALYREF AMOT AMOTL1 AMPD1 ANAPC1 ANAPC5 ANAPC7 ANGPT2 ANK2 ANKAR
ANKFY1 ANKRD17 ANKRD18A ANO5 ANP32A ANP32B ANXA1 ANXA2 ANXA4 ANXA6 ANXA7 AP1B1 AP1G1 AP1G2 AP2A1 AP2A2 AP2B1 AP2M1 AP2S1 AP3B1 AP3D1 APLP1 APMAP APOB APOBEC3B
APOBEC3C APOD APP ARAF ARAP1 ARCN1 ARF1 ARF3 ARF5 ARF6 ARFGEF1 ARFGEF2 ARG1 ARHGEF1 ARL2 ARL8A ARL8B ARMC8 ARPC1A ARPC2 ARPC3 ARPC4 ARPC5 ARR3 ARRB1
ARRB2 ASAH1 ASNS ASPH ATAD3A ATAD3B ATF2 ATG16L1 ATG3 ATG4A ATG4B ATG7 ATP1A1 ATP1A2 ATP1B3 ATP2A2 ATP2B4 ATP5F1B ATP5F1C ATP5F1D ATP5ME ATP5MF ATP5MG ATP5MK ATP5PB
ATP5PD ATP5PF ATP5PO ATP6V0D1 ATP6V1A ATP6V1B2 ATP6V1G2 ATPAF1 ATPAF2 ATR ATXN10 ATXN2L AUP1 AURKA AURKB AZGP1 AZI2 AZU1 B3GNT1 BAG2 BAG4 BAG6 BAIAP2 BANK1 BASP1
BAX BCAP31 BCAS2 BCKDHA BCL2L2-PABPN1 BCLAF1 BEND5 BLOC1S1 BLVRB BMP2K BMPR1A BMS1 BOLA2 BPNT1 BRAF BRD3 BRIX1 BROX BSG BTK BUB3 BYSL BZW1 BZW2 C18orf32
C1QBP C2CD5 C3 C8orf33 CA9 CAB39 CACNA1S CACYBP CAD CALB1 CALCOCO2 CALD1 CALM1 CALML5 CALR CALU CAMK1D CAMK2B CAMK2D CAMK2G CAMKK2 CAND1 CANX CAP1 CAPN1
CAPN6 CAPNS1 CAPRIN1 CAPZA1 CAPZB CARM1 CAT CAVIN1 CAVIN3 CBL CBLB CBR1 CBR3 CBS CBX3 CCAR1 CCDC124 CCDC47 CCDC85C CCDC86 CCM2L CCNC CCNH CCNT1 CCT2
CCT3 CCT4 CCT5 CCT6A CCT7 CCT8 CD2AP CD4 CD59 CD81 CDC42 CDC42BPA CDC42EP1 CDC5L CDH1 CDIPT CDK1 CDK12 CDK19 CDK2 CDK3 CDK4 CDK5 CDK7 CDK9
CDSN CELF2 CENPE CEP250 CEP290 CEPT1 CERS1 CFL1 CFL2 CHCHD1 CHCHD3 CHCHD6 CHD4 CHLSN CHMP2A CHMP4B CHP1 CHTOP CIP2A CIRBP CIZ1 CKAP4 CKAP5 CKB CKM
CKMT1A CLCC1 CLIC1 CLIC2 CLIC5 CLINT1 CLK1 CLN6 CLNS1A CLPB CLPP CLPTM1 CLPX CLTA CLTB CLTC CLTCL1 CMYA5 CNBP CNGA3 CNN2 CNN3 CNOT1 CNP CNTNAP2
COA6 COL17A1 COL8A1 COMT COPA COPB1 COPB2 COPE COPG2 COPS5 COQ8A CORO1B CORO1C COX17 COX4I1 COX5A COX6C COXFA4 CPA1 CPAP CPLX1 CPNE1 CPS1 CPSF1 CPSF2
CPSF6 CPSF7 CPT1A CPT2 CRISPLD2 CRKL CSE1L CSK CSN2 CSNK1A1 CSNK1A1L CSNK1D CSNK1E CSNK1G3 CSNK2A1 CSNK2A2 CSNK2B CSTA CSTB CSTF1 CSTF3 CTCF CTNNA1 CTNNA2 CTNNB1
CTNND1 CTPS1 CTSA CTSD CTSG CTTN CUL1 CUL3 CUL5 CUL9 CYB5B CYB5R3 CYC1 CYCS CYFIP1 CYFIP2 CYP11A1 CYP19A1 CYP2C8 CYP4Z2P CYP51A1 DAB2 DAD1 DAP3 DAPK3
DARS1 DAZAP1 DBN1 DBR1 DBT DCAF1 DCD DCK DCTPP1 DDAH1 DDB1 DDOST DDR1 DDRGK1 DDX1 DDX17 DDX18 DDX20 DDX21 DDX24 DDX27 DDX28 DDX39B DDX3X DDX41
DDX42 DDX47 DDX5 DDX50 DDX54 DDX56 DDX6 DECR1 DENND3 DES DGAT2L7P DGKE DGKG DGKZ DHCR24 DHCR7 DHRS2 DHRS7 DHRS7B DHX15 DHX16 DHX30 DHX36 DHX57 DHX8
DHX9 DIAPH1 DIMT1 DIS3 DKC1 DLAT DLD DLST DMAC2L DNAAF4 DNAJA1 DNAJA2 DNAJA3 DNAJA4 DNAJB1 DNAJB11 DNAJB12 DNAJC10 DNAJC11 DNAJC13 DNAJC7 DNAJC9 DNM1 DNM2 DNMT1
DOCK7 DOK1 DOK2 DOK7 DPF2 DPM1 DPM3 DPY30 DPYSL2 DRC4 DRG1 DSC1 DSC2 DSG1 DSG4 DSP DST DTD1 DUT DYNC1H1 DYNC1I2 DYNC1LI1 DYNC1LI2 DYNC2H1 DYNLL1
DYRK1A EBNA1BP2 ECH1 ECI1 ECPAS ECSIT EEA1 EEF1A1 EEF1A1P5 EEF1A2 EEF1B2 EEF1D EEF1E1 EEF1G EEF2 EFTUD2 EGFR EIF2AK1 EIF2AK2 EIF2AK4 EIF2S1 EIF2S3 EIF3A EIF3B EIF3C
EIF3D EIF3E EIF3F EIF3G EIF3H EIF3I EIF3J EIF3K EIF3L EIF3M EIF4A1 EIF4A2 EIF4A3 EIF4B EIF4E EIF4G1 EIF4G2 EIF4H EIF5 EIF5A EIF5A2 EIF5B EIF6 ELAVL1 ELOB
ELOC EMD EMG1 ENO1 ENO2 ENO3 EPB41 EPB41L1 EPB41L2 EPDR1 EPHA7 EPHB1 EPHB2 EPHB4 EPHX1 EPN1 EPPK1 EPRS1 EPS15 EPS15L1 ERAL1 ERBB2 ERC2 ERG ERH
ERLIN1 ERLIN2 ERP44 ERRFI1 ESF1 ESYT1 ESYT2 ETF1 ETFA EWSR1 EXOC1 EXOC4 EXOSC1 EXOSC10 EXOSC2 EXOSC3 EXOSC4 EXOSC5 EXOSC6 EXOSC9 EZR F7 F8 FABP5 FAF2
FAM120A FAM162A FAM186B FAM91A1 FANCD2 FANCI FAR1 FARS2 FARSA FARSB FASN FASTKD1 FASTKD2 FAU FBL FBXO2 FBXO22 FBXO25 FBXO6 FDFT1 FEN1 FER FERMT3 FGFBP1 FGFR1
FH FIP1L1 FKBP4 FKBP8 FLAD1 FLCN FLG FLG2 FLII FLNA FLNB FLNC FLOT1 FLOT2 FMR1 FN1 FNIP1 FOXK1 FOXK2 FOXRED1 FRYL FSCN1 FTO FTSJ3 FUBP1
FUBP3 FUS FXR1 FYCO1 FYN G3BP1 G3BP2 G6PD GABARAP GABARAPL1 GABARAPL2 GADD45GIP1 GAK GALE GANAB GAPDH GAPVD1 GAR1 GARS1 GART GATAD2A GBA1 GCDH GCN1 GDI1
GDI2 GDPD1 GEMIN2 GEMIN4 GEMIN5 GFAP GFM1 GFPT1 GGCT GGH GID8 GIGYF1 GLA GLB1 GLDC GLO1 GLRX3 GLUD1 GM2A GMDS GMFB GMPPA GMPS GNAI1 GNAI2
GNAI3 GNB1 GNB3 GNL2 GNL3 GNPAT GOLGA2 GOLGA4 GOLGA7 GOLGB1 GP1BB GPAT4 GPATCH4 GPC4 GPC6 GPI GPRC5A GPS1 GRAMD1A GRB10 GRB2 GRN GRPEL1 GRSF1 GRWD1
GSK3A GSK3B GSN GSTK1 GSTM1 GSTM3 GSTO1 GSTP1 GSTT1 GTF2B GTF2I GTF3C1 GTF3C2 GTF3C3 GTF3C4 GTF3C5 GTF3C6 GTPBP10 GTPBP4 GUCY2F GUK1 GUSB GYG1 GYS1 H1-0
H1-1 H1-10 H1-2 H1-3 H1-4 H1-5 H1-6 H2AC1 H2AC12 H2AC13 H2AC14 H2AC19 H2AC20 H2AC21 H2AC25 H2AC4 H2AC6 H2AC7 H2AJ H2AX H2AZ2 H2BC11 H2BC12 H2BC12L H2BC13
H2BC14 H2BC15 H2BC17 H2BC18 H2BC21 H2BC26 H2BC3 H2BC5 H2BC7 H2BC9 H3-3A H3-4 H3C15 H3C2 H4C6 HACD3 HADHA HADHB HARS2 HAT1 HAX1 HBA2 HBE1 HBG1 HBG2
HCK HDAC1 HDAC5 HDAC6 HDHD5 HDLBP HEATR1 HEBP1 HECTD1 HELLS HERC2 HEXIM1 HIGD1A HIP1 HIP1R HIPK1 HIRIP3 HK1 HK2 HLA-A HLA-B HLA-C HM13 HMGA1 HMGB1
HMGB2 HMGCS2 HNRNPA0 HNRNPA1 HNRNPA2B1 HNRNPA3 HNRNPAB HNRNPC HNRNPCL1 HNRNPD HNRNPDL HNRNPF HNRNPH1 HNRNPH2 HNRNPH3 HNRNPK HNRNPL HNRNPM HNRNPR HNRNPU HNRNPUL1 HNRNPUL2 HP1BP3 HPRT1 HPSE
HRNR HSD17B10 HSD17B12 HSD17B4 HSDL2 HSP90AA1 HSP90AA2P HSP90AB1 HSP90AB2P HSP90B1 HSPA1B HSPA1L HSPA2 HSPA4 HSPA4L HSPA5 HSPA6 HSPA7 HSPA8 HSPA9 HSPB1 HSPBP1 HSPD1 HSPE1 HSPG2
HSPH1 HTATSF1 HTRA1 HUWE1 HYOU1 IARS1 IDI1 IDS IFIH1 IGF1R IGF2BP1 IGF2BP2 IGF2BP3 IGF2R IGHA1 IGHG1 IGHG2 IGHM IGKC IGKV1-5 IKBKE ILF2 ILF3 ILK IMMT
IMPDH2 INPPL1 INSR IPO4 IPO5 IPO7 IPO8 IQCB1 IQGAP1 IQGAP2 IQGAP3 IQSEC1 IRAK1 IRGQ IRS4 ISCA1 ISG15 IST1 ITGA11 ITGA4 ITGA5 ITGAV ITGB1 ITGB4 ITPR3
ITSN2 JAK1 JAK2 JUP KANK2 KARS1 KBTBD6 KCNH2 KCTD12 KDELR2 KEAP1 KHDRBS1 KHSRP KIDINS220 KIF26A KIF2A KIF2C KIT KLB KLHDC2 KLHL12 KPNA2 KPNB1 KRT1 KRT10
KRT13 KRT14 KRT15 KRT16 KRT17 KRT18 KRT19 KRT2 KRT24 KRT27 KRT3 KRT31 KRT33B KRT35 KRT4 KRT5 KRT6A KRT6B KRT6C KRT7 KRT71 KRT73 KRT75 KRT76 KRT77
KRT78 KRT8 KRT80 KRT82 KRT85 KRT9 KRTCAP2 KTN1 KYAT3 LAGE3 LAMA5 LAMB2 LAMP1 LANCL1 LARP1 LARP4 LARP4B LARS1 LAS1L LASP1 LBR LCK LCP1 LDHA LDHAL6A
LDHB LETM1 LETM2 LGALS1 LGALS3BP LGALS7B LGMN LIMA1 LIMK1 LIMK2 LIN7A LLGL1 LMAN1 LMAN2 LMBR1 LMNA LMNB1 LMO7 LONP1 LOX LPCAT1 LPCAT2 LRBA LRP1B LRP4
LRPPRC LRRC15 LRRC47 LRRC59 LRRFIP2 LRRK2 LSM12 LSM14A LSM2 LSM3 LTN1 LTV1 LUC7L2 LUZP1 LYAR LYN LYPLA2 LYPLAL1 LYZ LZTR1 M6PR MACF1 MACROH2A1 MAD2L1 MAG
MAGED1 MAGED2 MAGT1 MAIP1 MALSU1 MAOA MAP1A MAP1B MAP1LC3A MAP1LC3B MAP1S MAP2K2 MAP2K5 MAP3K11 MAP3K14 MAP3K2 MAP3K3 MAP3K4 MAP4 MAP4K2 MAP4K5 MAP7D1 MAPK1 MAPK13 MAPK14
MAPK3 MAPK6 MAPK7 MAPK8 MAPK9 MAPRE1 MARCKS MARK1 MARK2 MARK3 MARK4 MARS1 MAT2A MATR3 MBD3 MBNL1 MCAT MCCC1 MCCC2 MCM2 MCM3 MCM4 MCM5 MCM6 MCM7
MCU MDH1 MDH2 MDM2 MDN1 ME2 MED12 MED13 MED13L MED14 MED15 MED16 MED17 MED20 MED23 MED24 MED25 MED26 MED27 MED29 MED4 MED8 MED9 MELK MEMO1
MET METTL17 MGME1 MICOS13 MICU2 MIF MLEC MLF2 MLH1 MLLT1 MLLT11 MMAB MME MMP14 MMP2 MMS19 MMUT MNAT1 MOGS MON2 MOV10 MPHOSPH10 MPO MPP1 MPP2
MPRIP MRE11 MRM1 MRM3 MRPL1 MRPL10 MRPL11 MRPL12 MRPL13 MRPL14 MRPL15 MRPL16 MRPL17 MRPL18 MRPL19 MRPL2 MRPL20 MRPL21 MRPL22 MRPL24 MRPL27 MRPL28 MRPL3 MRPL32 MRPL37
MRPL39 MRPL4 MRPL40 MRPL41 MRPL43 MRPL44 MRPL46 MRPL47 MRPL48 MRPL49 MRPL50 MRPL51 MRPL54 MRPL55 MRPL58 MRPL9 MRPS10 MRPS11 MRPS12 MRPS14 MRPS15 MRPS16 MRPS17 MRPS18A MRPS18B
MRPS2 MRPS21 MRPS22 MRPS23 MRPS24 MRPS25 MRPS26 MRPS27 MRPS28 MRPS30 MRPS31 MRPS34 MRPS35 MRPS5 MRPS6 MRPS7 MRPS9 MRRF MRTO4 MSH2 MSH5 MSH6 MSI2 MSN MSR1
MTA1 MTA2 MTAP MTDH MTG1 MTHFD1 MTHFD1L MTHFD2 MTIF2 MTOR MTPAP MTPN MTRES1 MTREX MTX1 MVP MYBBP1A MYCBP2 MYH1 MYH10 MYH11 MYH13 MYH14 MYH2 MYH3
MYH7 MYH9 MYL1 MYL12A MYL12B MYL3 MYL4 MYL6 MYLK2 MYO18A MYO1A MYO1B MYO1C MYO1D MYO3B MYO6 NAA15 NAA38 NACA NAP1L1 NAP1L4 NAPA NAPG NARS1 NASP
NAT1 NAT10 NBR1 NCAPD2 NCAPD3 NCBP1 NCK2 NCKIPSD NCLN NCOA5 NCOA7 NDUFA13 NDUFA2 NDUFA5 NDUFA8 NDUFA9 NDUFAF3 NDUFAF4 NDUFB4 NDUFS1 NDUFS2 NDUFS3 NDUFS7 NDUFS8 NDUFV1
NDUFV2 NECAP2 NEDD4 NEDD8 NEFM NEK1 NEK11 NEK9 NELL1 NEXN NFKB1 NGRN NHP2 NIF3L1 NIP7 NIPSNAP1 NIPSNAP2 NKRF NLK NLRX1 NME1 NME4 NOA1 NOC2L NOC3L
NOC4L NOLC1 NOM1 NOMO1 NOMO2 NOMO3 NONO NOP10 NOP14 NOP16 NOP2 NOP53 NOP56 NOP58 NOP9 NPM1 NQO1 NQO2 NSDHL NSMAF NSUN2 NSUN4 NTPCR NTRK1 NUAK1
NUCLEOLIN NUDC NUDT1 NUDT16L1 NUDT21 NUDT3 NUMA1 NUP107 NUP133 NUP155 NUP160 NUP188 NUP205 NUP210 NUP214 NUP88 NUP93 NXF1 OAT OLA1 OSBPL8 OSGEP OXA1L OXCT1 P4HB
PA2G4 PABPC1 PABPC4 PABPN1 PACS1 PAFAH1B1 PAFAH1B2 PAFAH1B3 PAICS PAIP2 PAK4 PAN2 PARP1 PARS2 PAWR PCBD1 PCBP1 PCBP2 PCCA PCCB PCM1 PCMT1 PCNA PCP4 PCP4L1
PCYOX1 PDAP1 PDCD10 PDCD5 PDCD6 PDCD6IP PDE4A PDHA1 PDHB PDIA3 PDIA4 PDIA6 PDK3 PDLIM5 PDLIM7 PDPK1 PDXK PEA15 PEBP1 PEF1 PELO PELP1 PES1 PFDN2 PFKFB3
PFKL PFKP PFN1 PFN2 PGAM1 PGAM2 PGAM5 PGAP1 PGD PGK1 PGM3 PGRMC1 PGRMC2 PHB1 PHB2 PHF5A PHGDH PHLDA1 PI4KA PICALM PIGK PIK3R2 PIKFYVE PIM1 PIN1
PIP PIP4K2C PITPNA PKM PKMYT1 PKN1 PKN2 PKN3 PKP1 PKP3 PLCD3 PLEC PLK1 PLK4 PLOD1 PLOD3 PLRG1 PLS3 PMPCA PMPCB PNKD PNO1 PNP PNPLA6 PNPT1
POF1B POFUT2 POLD1 POLDIP2 POLR1A POLR1C POLR1E POLR1G POLR2A POLR2B POLR2C POLR2E POLR2H POLRMT POP1 POTEE POTEF POTEKP PPA1 PPIA PPID PPIH PPIL1 PPL PPM1A
PPM1B PPP1CA PPP1CB PPP1CC PPP1R10 PPP1R12A PPP1R9B PPP2CA PPP2CB PPP2R1A PPP2R1B PPP2R2B PPP2R5C PPP2R5E PPP3CA PPP3CB PPP3R1 PPP6C PPP6R3 PPT1 PRDX1 PRDX2 PRDX3 PRDX4 PRDX5
PRDX6 PRH2 PRKAA1 PRKAA2 PRKAB1 PRKAB2 PRKACA PRKAG1 PRKAG2 PRKAR2A PRKCA PRKCB PRKCD PRKCI PRKCQ PRKCSH PRKCZ PRKD1 PRKD2 PRKDC PRKN PRMT1 PRMT5 PRORP PRPF19
PRPF3 PRPF38B PRPF39 PRPF4 PRPF6 PRPF8 PRPH PRPS2 PRRC2C PRTN3 PSMA1 PSMA2 PSMA3 PSMA4 PSMA5 PSMA6 PSMA7 PSMB1 PSMB2 PSMB3 PSMB4 PSMB5 PSMB6 PSMB7 PSMC1
PSMC2 PSMC3 PSMC4 PSMC5 PSMC6 PSMD1 PSMD11 PSMD12 PSMD13 PSMD2 PSMD3 PSMD4 PSMD5 PSMD6 PSMD9 PSME3 PSMG1 PSMG2 PSPC1 PTBP1 PTCD1 PTCD3 PTCH2 PTGES2 PTGES3
PTGS2 PTK2 PTK2B PTOV1 PTPN1 PTPN11 PTPN18 PTPN23 PTPRD PTPRF PTRH2 PUF60 PUM1 PUM3 PURA PUS1 PUSL1 PWP1 PYCR1 PYCR2 PYGB PYGL QARS QDPR QKI
QPCT RAB10 RAB11A RAB11B RAB11FIP5 RAB14 RAB15 RAB1A RAB1B RAB21 RAB2A RAB33B RAB35 RAB39A RAB3C RAB3GAP2 RAB4A RAB5B RAB5C RAB6A RAB7A RAB8A RAC1 RAC2 RACGAP1
RACK1 RAD23A RAD23B RAD50 RAE1 RAI14 RALY RAN RANBP1 RANBP2 RANBP6 RANBP9 RANGAP1 RAP1B RAP2B RARS1 RARS2 RASSF1 RASSF5 RAVER1 RBBP4 RBBP6 RBBP7 RBFA RBM10
RBM12 RBM12B RBM14 RBM15 RBM15B RBM19 RBM22 RBM25 RBM26 RBM28 RBM3 RBM34 RBM39 RBM4 RBM42 RBM4B RBMX RBMXL2 RCBTB1 RCC1 RCC1L RCC2 RCN2 RDH11 RDH13
RDX RELA RFC1 RFC2 RFC3 RFC4 RFC5 RFT1 RGS3 RHBDD2 RIF1 RIPK2 RNF146 RNH1 RNMT RNPS1 RO60 ROCK1 RPA1 RPA2 RPF2 RPL10 RPL10A RPL10L RPL11
RPL12 RPL13 RPL13A RPL13AP3 RPL14 RPL15 RPL17 RPL18 RPL18A RPL19 RPL21 RPL22 RPL23 RPL23A RPL24 RPL26 RPL26L1 RPL27 RPL27A RPL28 RPL29 RPL3 RPL30 RPL31 RPL32
RPL34 RPL35 RPL35A RPL36 RPL36A RPL36AL RPL37A RPL38 RPL4 RPL5 RPL6 RPL7 RPL7A RPL7L1 RPL8 RPLP0 RPLP1 RPLP2 RPN1 RPN2 RPS10 RPS11 RPS12 RPS13 RPS14
RPS15 RPS15A RPS16 RPS17 RPS18 RPS19 RPS2 RPS20 RPS21 RPS23 RPS24 RPS25 RPS26 RPS26P11 RPS27 RPS28 RPS29 RPS3 RPS3A RPS4X RPS4Y1 RPS5 RPS6 RPS6KA1 RPS6KA2
RPS6KA3 RPS6KA4 RPS6KA6 RPS6KB2 RPS7 RPS8 RPS9 RPSA RPTN RPUSD3 RPUSD4 RRBP1 RRP1 RRP12 RRS1 RSL1D1 RSU1 RTCB RTN4 RTRAF RUVBL1 RUVBL2 S100A11 S100A16 S100A6
S100A8 S100A9 S1PR5 SACK1A SACK1H SACM1L SACS SAFB SAFB2 SAG SAMHD1 SAR1A SAR1B SARS1 SARS2 SART1 SART3 SBF1 SCAMP3 SCAP SCARB2 SCCPDH SCFD1 SCIN SCO2
SCRIB SCYL2 SDAD1 SDC3 SDCBP SDF2L1 SDF4 SDHA SDHB SDHC SDHD SEC16A SEC22B SEC23A SEC23B SEC24A SEC24B SEC24C SEC31A SEC61A1 SEC61B SENP3 SEPTIN11 SEPTIN2 SEPTIN7
SEPTIN9 SERAC1 SERBP1 SERPINB12 SERPINB13 SERPINB2 SERPINB3 SERPINB4 SERPINH1 SET SF1 SF3A1 SF3A3 SF3B1 SF3B2 SF3B3 SF3B4 SFN SFPQ SFXN1 SGPL1 SH3BGRL2 SH3KBP1 SHBG SHC1
SHMT1 SHMT2 SIK2 SIK3 SIPA1 SIRT3 SKP1 SLC16A1 SLC1A3 SLC1A5 SLC25A1 SLC25A10 SLC25A11 SLC25A12 SLC25A13 SLC25A18 SLC25A19 SLC25A21 SLC25A22 SLC25A3 SLC25A33 SLC25A4 SLC25A5 SLC25A6 SLC27A2
SLC2A1 SLC37A4 SLC39A7 SLC3A2 SLC5A3 SLC7A5 SLFN5 SLIRP SLK SLTM SMAP1 SMAP2 SMARCA4 SMARCA5 SMARCB1 SMARCC1 SMARCC2 SMC1A SMC2 SMC3 SMC4 SMCHD1 SMN2 SMU1 SNAP23
SNAP29 SND1 SNRNP200 SNRNP27 SNRNP40 SNRNP70 SNRPA SNRPA1 SNRPB SNRPB2 SNRPC SNRPD1 SNRPD2 SNRPD3 SNRPE SNRPF SNRPG SNU13 SNX3 SOS1 SOX15 SOX2 SPAG5 SPATA24 SPECC1
SPECC1L SPEG SPR SPRR1A SPRTN SPTA1 SPTAN1 SPTBN1 SPTLC1 SPTLC2 SQOR SQSTM1 SRC SREK1 SRI SRM SRP14 SRP68 SRP72 SRP9 SRPK1 SRPRB SRPX SRRM2 SRRT
SRSF1 SRSF10 SRSF11 SRSF2 SRSF3 SRSF4 SRSF5 SRSF6 SRSF7 SRSF9 SSB SSBP1 SSR1 SSR3 SSR4 SSRP1 ST13 STAT1 STAT2 STAT3 STAT5B STAU1 STBD1 STIP1 STK10
STK16 STK3 STK33 STK38 STK4 STMN1 STOM STOML2 STON2 STRAP STRBP STS STT3A STT3B STUB1 STX4 STXBP1 STXBP3 SUB1 SUCLA2 SUMO1 SUMO2 SUPT16H SUPT5H SUPV3L1
SURF4 SUSD1 SV2A SVIL SVOPL SYK SYN2 SYNCRIP SYNE1 SYNGR1 SYNJ2BP SYNPO TAF1 TAF15 TAGLN2 TALDO1 TANK TAOK1 TAOK2 TAOK3 TARDBP TARS1 TARS2 TBC1D15 TBC1D2B
TBCD TBK1 TBKBP1 TCERG1 TCOF1 TCP1 TEC TECR TEFM TENM3 TESK2 TEX10 TF TFAM TFB1M TFB2M TFG TFRC TGFBR1 TGIF2LY TGM1 TGM2 TGM3 THBS1 THNSL1
THOC1 THOC2 THOC6 THRAP3 TIA1 TIAL1 TIMM10 TIMM13 TIMM21 TIMM23 TIMM50 TIMMDC1 TJP1 TK1 TKT TLN1 TM9SF2 TM9SF4 TMC1 TMED10 TMED2 TMED9 TMEM109 TMEM160 TMEM161A
TMEM205 TMEM33 TMEM94 TMLHE TMOD1 TMOD3 TMPO TMX1 TNFRSF14 TNFRSF1A TNFRSF1B TNIK TNK1 TNK2 TNPO1 TNPO2 TNPO3 TNRC6B TNS2 TOMM20 TOMM22 TOMM34 TOMM5 TOMM6 TOMM7
TOMM70 TOP1 TOP2A TOR1AIP1 TP53 TP53BP1 TP63 TPI1 TPM1 TPM2 TPM3 TPM4 TPP1 TPR TRA2A TRAFD1 TRAP1 TRAPPC3 TRIM21 TRIM28 TRIM41 TRIM45 TRIP13 TRMT10C TRMT112
TRMT6 TRMT61A TRUB2 TSC2 TSLIG3A TSLIG3B TSR1 TSR2 TTBK2 TTC1 TTC9C TTF2 TTI1 TTLL12 TTN TUBA1A TUBA1B TUBA1C TUBA3C TUBA4A TUBA4B TUBB TUBB1 TUBB2A TUBB2B
TUBB3 TUBB4A TUBB4B TUBB6 TUBB8 TUBG1 TUFM TUT1 TUT4 TWF1 TWF2 TWNK TXN TYK2 TYMS U2AF1 U2AF2 U2SURP UACA UBA1 UBA5 UBA52 UBAP2L UBASH3B UBB
UBC UBD UBE2C UBE2K UBE2L3 UBE2M UBE2N UBE2NL UBE2S UBE2V1 UBE3B UBE3C UBE4B UBL4A UBL5 UBR4 UCHL1 UCK2 UFL1 UGDH ULK3 UNC45A UNC80 UPF1 UPF2
UQCRC1 UQCRC2 UQCRFS1 UQCRH USP10 USP15 USP39 USP42 USP7 UTP14A UTP18 UTP23 UTP3 UTRN VAC14 VAMP2 VAMP3 VAPA VARS1 VARS2 VASP VAT1 VAV2 VAV3 VCAM1
VCL VCP VDAC1 VDAC2 VDAC3 VIM VPS13A VPS26A VPS28 VPS35 VPS4A VSIG8 VTA1 VTN WASF1 WASF2 WBP2 WDFY3 WDR1 WDR11 WDR36 WDR45B WDR48 WDR5 WDR6
WDR62 WDR77 WEE1 WNK4 WRNIP1 XPNPEP3 XPO1 XPO5 XPOT XRCC5 XRCC6 XRN2 YAE1 YARS1 YARS2 YBEY YBX1 YBX3 YES1 YLPM1 YME1L1 YTHDC2 YTHDF1 YTHDF2 YWHAB
YWHAE YWHAG YWHAH YWHAQ YWHAZ ZBTB4 ZC3H4 ZC3HAV1 ZC3HAV1L ZCCHC3 ZCCHC8 ZFP91 ZMPSTE24 ZNF207 ZNF326 ZNF510 ZNF638 ZNF676 ZNF787 ZNG1F ZRANB2 ZW10 ZYX

Gene list: ATP5A1
ATP synthase, H+ transporting, mitochondrial F1 complex, alpha subunit 1, cardiac muscle. This gene encodes a subunit of mitochondrial ATP synthase. Mitochondrial ATP synthase catalyzes ATP synthesis, using an electrochemical gradient of protons across the inner membrane during oxidative phosphorylation. ATP synthase is composed of two linked multi-subunit complexes: the soluble catalytic core, F1, and the membrane-spanning component, Fo, comprising the proton channel. The catalytic portion of mitochondrial ATP synthase consists of 5 different subunits (alpha, beta, gamma, delta, and epsilon) assembled with a stoichiometry of 3 alpha, 3 beta, and a single representative of the other 3. The proton channel consists of three main subunits (a, b, c). This gene encodes the alpha subunit of the catalytic core. Alternatively spliced transcript variants encoding the different isoforms have been identified. Pseudogenes of this gene are located on chromosomes 9, 2, and 16. [provided by RefSeq, Mar 2012] (NCBI Entrez Gene Database, 498)
Link: http://www.ncbi.nlm.nih.gov/gene/498
